Organism: Homo sapiens
Source: Harmonizome dataset GO Biological Process Annotations
Set type: biological process
Association: gene-biological process associations from curated gene annotations
Measurement: association by literature curation

Genes (14):
- ADRA1A (adrenoceptor alpha 1A)
- AKAP12 (A-kinase anchoring protein 12)
- CD40 (CD40 molecule)
- FLT4 (fms related receptor tyrosine kinase 4)
- GPD1L (glycerol-3-phosphate dehydrogenase 1 like)
- MC1R (melanocortin 1 receptor)
- MYADM (myeloid associated differentiation marker)
- PLA2G6 (phospholipase A2 group VI)
- SEZ6 (seizure related 6 homolog)
- SEZ6L (seizure related 6 homolog like)
- ULK4 (unc-51 like kinase 4)
- VEGFA (vascular endothelial growth factor A)
- WNT11 (Wnt family member 11)
- WNT5A (Wnt family member 5A)

Gene list: regulation of protein kinase c signaling
Any process that modulates the frequency, rate, or extent of a series of reactions, mediated by the intracellular serine/threonine kinase protein kinase C, which occurs as a result of a single trigger reaction or compound. (Gene Ontology, GO_0090036)
Link: http://amigo.geneontology.org/amigo/term/GO:0090036
